GO term: phosphoglucomutase activity
Species: Aspergillus nidulans FGSC A4
Database: Gene Ontology annotations
Description: Catalysis of the reaction: alpha-D-glucose 1-phosphate = alpha-D-glucose 6-phosphate.
Identifier: GO:0004614
Parent terms: is a intramolecular phosphotransferase activity
Aspect: molecular function
Evidence codes: IBA biological aspect of ancestor; IDA direct assay; IEA electronic annotation; IMP mutant phenotype; ISS sequence or structural similarity

Genes annotated directly (1):
- pgmB: enables, IDA PMID:10660061; IMP PMID:10660061; IBA; IEA; 1 more
